hereditary lymphedema IC
Rattus norvegicus, Rat Genome Database disease ontology annotations

A hereditary lymphedema characterized by autosomal dominant inheritance that has material basis in mutation in the GJC2 gene on chromosome 1q42.

Identifier: DOID:0070208
Synonyms: LMPH1C; LYMPHATIC MALFORMATION 3
Parent terms: is a hereditary lymphedema; is a autosomal dominant disease
Evidence codes: ISO sequence orthology

Genes annotated directly (1):
- Gjc2 (gap junction protein, gamma 2): ISO from OMIM; ISO from ClinVar PMID:25741868
